microRNA set: cardiac neural crest cell development involved in heart development (GO:0061308)
Species: Mus musculus
Database: miEAA, GO Annotations indirect mature

microRNAs (15):
mmu-miR-466d-3p, mmu-miR-155-5p, mmu-miR-467f, mmu-miR-145b, mmu-miR-297b-3p, mmu-miR-15a-5p, mmu-miR-200b-3p, mmu-miR-467g, mmu-miR-136-5p, mmu-miR-669m-3p, mmu-miR-378a-3p, mmu-miR-466n-3p, mmu-miR-466e-3p, mmu-miR-340-5p, mmu-miR-466a-3p
